Organism: Xenopus tropicalis
Source: Gene Ontology annotations
Aspect: molecular function
Evidence codes: IBA biological aspect of ancestor

Genes annotated directly (2):
- mrm2 (mitochondrial rRNA methyltransferase 2): enables, IBA
- ftsj3 (FtsJ RNA methyltransferase homolog 3): enables, IBA

GO term: rRNA (uridine-2'-O-ribose)-methyltransferase activity
Catalysis of the reaction: a uridine in rRNA + S-adenosyl-L-methionine = a 2'-O-methyluridine in rRNA + S-adenosyl-L-homocysteine + H+.
Identifier: GO:0008650
Synonyms: rRNA (uridine-2'-O-)-methyltransferase activity
Parent terms: is a rRNA (uridine) methyltransferase activity; is a RNA 2'-O-methyltransferase activity
